Organism: Homo sapiens
Source: miEAA, NPInter precursor

microRNAs (1):
- hsa-mir-98

microRNA set: MLLT10P1
